Organism: Homo sapiens
Source: Enrichr library GeneSigDB
Set type: gene signatures transcribed from tables of published papers
Resource: https://pubmed.ncbi.nlm.nih.gov/22110038/

Genes (23):
- AL596382.1
- CCL5 (C-C motif chemokine ligand 5)
- CCR2 (C-C motif chemokine receptor 2)
- CD52 (CD52 molecule)
- CD79A (CD79a molecule)
- COTL1 (coactosin like F-actin binding protein 1)
- CYP2A5
- CYTH2 (cytohesin 2)
- DBP (D-box binding PAR bZIP transcription factor)
- DNAJC1 (DnaJ heat shock protein family (Hsp40) member C1)
- EAR-PS2
- FSCN1 (fascin actin-bundling protein 1)
- GBP2 (guanylate binding protein 2)
- GIMAP4 (GTPase, IMAP family member 4)
- GTF3C1 (general transcription factor IIIC subunit 1)
- IGK-C
- IGL-C2
- KDR (kinase insert domain receptor)
- LCP1 (lymphocyte cytosolic protein 1)
- LTB (lymphotoxin beta)
- PTPRC (protein tyrosine phosphatase receptor type C)
- RGS2 (regulator of G protein signaling 2)
- TCF21 (transcription factor 21)

Set: 15885264-Table2
Study: PMID:15885264
